Structure: CA7
Species: Caenorhabditis elegans
Database: WormBase anatomy annotations
Description: Male specific neuron, innervates dorsal muscles
Identifier: WBbt:0003803
Parent terms: is a CA neuron

Genes expressed here (4):
- gpa-15 (Guanine nucleotide-binding protein alpha-15 subunit): uncertain, WBPaper00003465
- cho-1 (High-affinity choline transporter 1): WBPaper00049020
- ida-1 (Receptor-type tyrosine-protein phosphatase-like ida-1): WBPaper00004433
- unc-17 (Vesicular acetylcholine transporter unc-17): WBPaper00049020
